Organism: Bos taurus
Source: Gene Ontology annotations
Aspect: biological process
Further genes annotated only to more specific terms: 1897
Evidence codes: IBA biological aspect of ancestor; IEA electronic annotation; IMP mutant phenotype; ISS sequence or structural similarity; NAS non-traceable author statement; TAS traceable author statement

Genes annotated directly (8):
- CHRNA3 (cholinergic receptor nicotinic alpha 3 subunit): involved in, IEA; ISS
- CHRNB1 (cholinergic receptor nicotinic beta 1 subunit): involved in, ISS; IEA
- PDE2A (phosphodiesterase 2A): involved in, NAS PMID:1654333; IEA
- PTPRM (protein tyrosine phosphatase receptor type M): involved in, ISS; IEA
- RASA1 (RAS p21 protein activator 1): involved in, IEA; ISS
- SNCG (synuclein gamma): involved in, TAS PMID:10192768
- VAMP2 (vesicle associated membrane protein 2): involved in, IMP PMID:21926345
- YWHAZ (tyrosine 3-monooxygenase/tryptophan 5-monooxygenase activation protein zeta): involved in, ISS; IBA; IEA

Genes annotated directly: involved in, IEA (1644):
A0A3Q1LNF5, A0A3Q1LPD3, A0A3Q1LRA1, A0A3Q1LY11, A0A3Q1LYS1, A0A3Q1MC31, A0A3Q1MD42, A0A3Q1MDN7, A0A3Q1ME67, A0A3Q1MIH3, A0A3Q1MJG2, A0A3Q1ML22, A0A3Q1MSC3, A0A3Q1N6T6, A0A3Q1NAG4, A0A3Q1NCE9, A0A3Q1NEE9, A0AAA9RRH1, A0AAA9RUM1, A0AAA9RXA1, A0AAA9RY16, A0AAA9S4R5, A0AAA9S609, A0AAA9SAI6, A0AAA9SBU1,
A0AAA9SCJ5, A0AAA9SGW7, A0AAA9SNT8, A0AAA9SSJ5, A0AAA9SVX9, A0AAA9SXU0, A0AAA9T087, A0AAA9T1H1, A0AAA9T1Q4, A0AAA9T2J4, A0AAA9T323, A0AAA9T3F0, A0AAA9T9L6, A0AAA9TDV9, A0AAA9TEJ0, A0AAA9THQ3, A0AAA9TJD5, A0AAA9TJH7, A0AAA9TPW8, A0AAA9TQA0, A0AAA9TQU2, A0AAA9TS10, A0ABI0NK42, A0ABI0NKX0, A0ABI0NL18,
A0ABI0NMB5, A0ABI0NMT7, A0ABI0NP73, A0ABI0NPD7, A0ABI0NR55, A0ABI0NRX9, A0ABI0NRY1, A0ABI0NS86, A0ABI0NV26, A0ABI0NW30, A0ABI0NX41, A0ABI0NZT2, A0ABI0P0R9, A0ABI0P114, A0ABI0P189, A0ACM8Q9A2, ABL2, ABR, ACKR2, ACKR3, ACKR5, ACVR1B, ACVRL1, ADCY8, ADIPOQ,
ADORA2A, ADORA2B, ADRA1A, ADRA1B, ADRA1D, ADRA2B, ADRA2C, ADRB1, AFDN, AGTR2, AKAP9, AMBN, ANGPTL8, ANK1, ANK2, ANK3, APBB1IP, APLN, APLNR, APOA2, APOB, ARAF, ARAP1, ARAP2, ARAP3,
ARHGAP1, ARHGAP10, ARHGAP11A, ARHGAP12, ARHGAP15, ARHGAP17, ARHGAP18, ARHGAP19, ARHGAP20, ARHGAP21, ARHGAP22, ARHGAP23, ARHGAP24, ARHGAP25, ARHGAP26, ARHGAP27, ARHGAP28, ARHGAP29, ARHGAP30, ARHGAP31, ARHGAP32, ARHGAP33, ARHGAP35, ARHGAP36, ARHGAP39,
ARHGAP4, ARHGAP42, ARHGAP44, ARHGAP45, ARHGAP5, ARHGAP6, ARHGAP8, ARHGAP9, ARR3, ARRB1, ARRB2, AVPR1A, AVPR1B, AVPR2, BCR, BDKRB2, BGLAP, BMP15, BMX, BOSTAUV1R414, BOSTAUV1R416, BOSTAUV1R418, BRAF, BRS3, C1QA,
C1QB, C1QTNF12, C1QTNF7, C1QTNF8, C1QTNF9, C3AR1, C5AR1, C5AR2, CALCA, CARD11, CARTPT, CCDC88A, CCK, CCKAR, CCKBR, CCL1, CCN1, CCN3, CCR1, CCR10, CCR2, CCR3, CCR4, CCR6, CCR7,
CCR8, CCR9, CD274, CD34, CD72, CD79B, CD80, CD86, CDKN1B, CDNF, CELSR1, CELSR2, CELSR3, CHN1, CHN2, CHRM1, CHRM4, CHRM5, CHRNA2, CHRNA4, CHRNB2, CHRND, CMKLR2, CNR1, CNR2,
COL10A1, CRIPTO, CSF1, CSF2, CSH2, CUL3, CUL5, CXCR1, CXCR2, CXCR3, CXCR4, CXCR5, CXCR6, CYSLTR1, CYSLTR2, DAPK1, DEPDC1B, DGKA, DGKB, DGKD, DGKE, DGKG, DGKH, DGKI, DGKK,
DGKQ, DGKZ, DIRAS1, DIRAS2, DIRAS3, DLC1, DRD2, DRD3, DRD4, DRD5, DTHD1, E1B705, E1BCD7, E1BL28, ECM1, EDARADD, EDN2, EGFR, EMILIN1, ENHO, EPHA10, ERAS, ERBB2, ERFE, F1MCQ2,
F1MDY8, F1MEC4, F1MGD9, F1MIP2, F1MNY9, F1N263, F1N7L2, F2R, F2RL1, F2RL2, F2RL3, FADD, FAM13B, FARP2, FAS, FASLG, FBN1, FBN2, FFAR2, FFAR3, FFAR4, FGF12, FGF13, FGF14, FGF21,
FGF5, FGF9, FGL1, FKBP8, FLT3LG, FNBP1, FNBP1L, FSHR, G3MZB9, G3N012, G3N168, G3N2K2, G3X7K3, G3X886, G5E6E0, G5E6G0, GALR1, GALR2, GALR3, GCG, GDNF, GH1, GHRH, GHRL, GHSR,
GIP, GJA1, GMIP, GNA11, GNA12, GNA13, GNA14, GNA15, GNAI1, GNAI2, GNAL, GNAO1, GNAQ, GNAS, GNAT1, GNAT2, GNAT3, GNB1, GNB2, GNB3, GNB4, GNB5, GNRH1, GPER1, GPNMB,
GPR101, GPR119, GPR12, GPR132, GPR139, GPR141, GPR146, GPR15, GPR151, GPR152, GPR153, GPR157, GPR160, GPR162, GPR17, GPR174, GPR176, GPR19, GPR20, GPR21, GPR22, GPR25, GPR26, GPR27, GPR3,
GPR31, GPR33, GPR34, GPR35, GPR37, GPR39, GPR50, GPR52, GPR55, GPR6, GPR61, GPR62, GPR63, GPR65, GPR68, GPR75, GPR79, GPR82, GPR83, GPR85, GPR87, GPR88, GRB10, GRB14, GRB7,
GREM1, GRK1, GRK2, GRK3, GRK4, GRK5, GRK6, GRK7, GRPR, HCRTR2, HGF, HIF1A, HRAS, HRH1, HRH2, HRH3, HRH4, HTR1A, HTR1B, HTR1D, HTR1E, HTR1F, HTR2B, HTR4, HTR5A,
HTR5B, HTR6, HTR7, ICAM1, ICAM3, IFIH1, IFNB1, IFNB2, IFNB3, IGF2, IGFBP5, IGFBP7, IGFBPL1, IL16, IL17B, IL17D, IL17F, IL18R1, IL18RAP, IL1R1, IL1RAP, IL1RAPL1, IL1RAPL2, IL1RN, IL20,
IL22, IL25, IL26, IL33, IL33R, IL36A, IL36B, IL36R, IL36RN, IL38, IL7, INPP5B, INS, INSL5, INSL6, IRAK1, IRAK2, IRAK3, IRAK4, IRF7, IRS4, ITK, ITPRIPL1, IZUMO1, JAK2,
KAZALD1, KISS1R, KLRK1, KNG1, KRAS, LAMA1, LAT, LEFTY2, LEP, LGALS9, LGI1, LHCGR, LOC100298767, LOC100336507, LOC100336795, LOC101908107, LOC104972581, LOC107133172, LOC112441471, LOC112442216, LOC112443512, LOC112445031, LOC112447878, LOC132342092, LOC507247,
LOC509830, LOC511136, LOC511240, LOC514876, LOC516101, LOC525550, LOC526989, LOC529196, LOC530472, LOC613867, LOC615640, LOC615853, LOC615902, LOC616658, LOC618377, LOC781977, LOC783508, LOC784525, LOC785080, LOC785236, LOC785858, LOC789148, LOC789275, LPAR1, LPAR2,
LPAR3, LPAR4, LPAR6, LRP8, LRPAP1, LRRK2, LSP1, LTB4R2, MANF, MAP2K5, MAP3K7, MAPK6, MAS1, MC3R, MCHR1, MCHR2, MDK, METRNL, MFHAS1, MGC137014, MGC137211, MIF, MLN, MLNR, MMRN1,
MMRN2, MRAS, MRGPRF, MRGPRX, MTNR1A, MTNR1B, MYD88, MYO10, MYO9A, MYO9B, NAMPT, NBL1, NDNF, NECTIN2, NECTIN4, NENF, NFKB1, NFKB2, NGFR, NLK, NLRP1, NLRP6, NMBR, NMUR1, NOSTRIN,
NPBWR1, NPFFR1, NPFFR2, NPSR1, NPY2R, NPY4R, NPY5R, NRADD, NRAS, NRG2, NTSR1, NTSR2, NXNL1, OCRL, OPHN1, OPN4, OPN5, OPRD1, OPRL1, OPRM1, OR10A3F, OR10A3G, OR10A3I, OR10A4, OR10A5,
OR10A5G, OR10A5L, OR10A6, OR10A7, OR10AA1, OR10AA1C, OR10AB2, OR10AB6, OR10AG1, OR10AG63, OR10AG64, OR10AG65, OR10AG75, OR10AG83, OR10AH1, OR10AI1, OR10AK15, OR10AK7, OR10AL40, OR10AL41, OR10AL42, OR10AL43, OR10C1, OR10D1M, OR10D3,
OR10D4, OR10D5, OR10D5C, OR10G1, OR10G1C, OR10G3, OR10G6, OR10G9E, OR10G9G, OR10H1, OR10H1G, OR10H1I, OR10H2B, OR10H4, OR10H4H, OR10H4I, OR10H4N, OR10H4T, OR10J1, OR10J2, OR10J3, OR10J5, OR10K1, OR10K1B, OR10K1C,
OR10K2, OR10P1, OR10P25, OR10R2, OR10R3, OR10R3E, OR10S1, OR10T1, OR10T2, OR10U1, OR10V1, OR10W4, OR10X1, OR10X1C, OR10X1D, OR10Z1, OR11A1, OR11A12, OR11G2, OR11G29, OR11G2B, OR11G2C, OR11G7, OR11G9, OR11H12,
OR11H12B, OR11H4, OR11H6, OR11H7, OR11J13, OR11J4, OR11J6, OR11L1, OR12D18, OR12D2, OR12D20, OR12D21, OR12D23, OR12D2E, OR12D2F, OR12D2G, OR12D3, OR12K5, OR13A1, OR13C1, OR13C11, OR13C2, OR13C2C, OR13C2D, OR13C2E,
OR13C3, OR13C7, OR13C7B, OR13C7C, OR13C7J, OR13C7L, OR13C8, OR13D2, OR13D2C, OR13E1, OR13E10, OR13E12, OR13F1, OR13F1B, OR13H1, OR13J1B, OR13J1C, OR13L12, OR13P11, OR13P16B, OR13P2, OR13P8, OR14J1, OR14J12, OR14P2,
OR1AH3, OR1E2, OR1F1C, OR1J6, OR1K1, OR1L13, OR1L4, OR1L6C, OR1L8F, OR1S7, OR1S8, OR2A12, OR2A13, OR2A14, OR2A61, OR2A62, OR2A65, OR2A66, OR2A67, OR2A69, OR2A7, OR2A70, OR2AD1, OR2AE1, OR2AG1,
OR2AG1E, OR2AG1G, OR2AG2, OR2AH1, OR2AJ9, OR2AK3, OR2AT2, OR2AT2B, OR2AV1, OR2AV10, OR2AV11, OR2AV13, OR2AV14, OR2AV2, OR2AZ1, OR2AZ3, OR2AZ3B, OR2B11, OR2B2, OR2B28, OR2B2D, OR2B3, OR2B37, OR2B3B, OR2B4,
OR2B6, OR2B7, OR2B7B, OR2B7C, OR2B8K, OR2B8M, OR2BB11, OR2BB12, OR2C1, OR2C3, OR2C3B, OR2D2, OR2D3, OR2D37, OR2D3G, OR2D4, OR2F2, OR2F2B, OR2G1, OR2G27, OR2G28, OR2G3, OR2G6, OR2G7B, OR2H1,
OR2H10, OR2H18, OR2H19, OR2H1D, OR2H20, OR2J1, OR2J3, OR2J3B, OR2J3D, OR2K2, OR2L13, OR2L2, OR2L2B, OR2L2C, OR2L3, OR2L3C, OR2M10, OR2M16, OR2M4, OR2N1, OR2N1O, OR2O2, OR2P2, OR2R3, OR2T1,
OR2T11, OR2T13, OR2T16, OR2T2, OR2T22, OR2T26, OR2T27, OR2T29, OR2T3, OR2T3B, OR2T3C, OR2T4, OR2T54, OR2T55, OR2T6, OR2T60, OR2T61, OR2T62, OR2T63, OR2U5, OR2V1, OR2V2, OR2V2D, OR2W1, OR2W2,
OR2W3, OR2W3D, OR2W4, OR2W53, OR2W6, OR2Y1, OR2Z1, OR2Z11, OR2Z2, OR3A1, OR3A2, OR3A2C, OR4A2, OR4A2B, OR4A2C, OR4A2H, OR4A2I, OR4A47AA, OR4A47AC, OR4A47R, OR4A47V, OR4B1H, OR4C1, OR4C10, OR4C10G,
OR4C146, OR4C160, OR4C174, OR4C175, OR4C178, OR4C180, OR4C185, OR4C188, OR4C1E, OR4C1F, OR4C1I, OR4C1J, OR4C1L, OR4C1N, OR4C27, OR4C3, OR4D1, OR4D11, OR4D11B, OR4D1B, OR4D2, OR4D2B, OR4D2D, OR4D2E, OR4D2F,
OR4D2G, OR4D31, OR4D32, OR4D5, OR4D6, OR4D9, OR4D9D, OR4E1, OR4E2, OR4F1, OR4F13, OR4F14, OR4F14G, OR4F14H, OR4F14I, OR4F14J, OR4F15, OR4F1C, OR4F1D, OR4F58B, OR4F67B, OR4F70, OR4F71, OR4F72, OR4F73,
OR4G10, OR4G18, OR4G2, OR4G21, OR4G8, OR4G9, OR4H12, OR4K1, OR4K13, OR4K15, OR4K16P, OR4K2, OR4K3, OR4K35, OR4K36, OR4K5, OR4K54, OR4K55B, OR4K6, OR4L1, OR4L16, OR4L17, OR4L18, OR4L19, OR4M1,
OR4N2, OR4N2C, OR4N4, OR4N5, OR4P7, OR4Q2, OR4Q3, OR4S1, OR4X2, OR4X5, OR51A24, OR51A3, OR51A4, OR51A42, OR51A42B, OR51A49, OR51A5, OR51A57, OR51A7, OR51A8, OR51A8B, OR51AB4, OR51AC4, OR51AG1, OR51D1,
OR51E1, OR51E2, OR51F1, OR51F16, OR51F1B, OR51F2, OR51F23, OR51F23D, OR51F4, OR51F5, OR51F5B, OR51F5C, OR51G2, OR51G4, OR51H1, OR51H5, OR51H8, OR51K2, OR51K7, OR51L15, OR51L16, OR51L1B, OR51L1C, OR51L22, OR51L4,
OR51M1, OR51P1, OR51P1B, OR51Q1, OR51R1, OR51S1, OR51S1B, OR51T1, OR51V1, OR51V1B, OR51V1D, OR51V21, OR51V22, OR52A1, OR52A1C, OR52A1E, OR52A1F, OR52A1G, OR52A1H, OR52A24, OR52A5, OR52AB10, OR52AB2, OR52AB4, OR52AB9,
OR52AC1, OR52AD1, OR52AE11, OR52AE12, OR52B2, OR52B3, OR52B4, OR52B4K, OR52B4L, OR52D1, OR52D1D, OR52D3, OR52E1, OR52E15, OR52E18, OR52E1B, OR52E2, OR52E3, OR52E4, OR52E58, OR52E8, OR52H1, OR52H9, OR52I1, OR52I11,
OR52I1B, OR52J1, OR52J3, OR52J3D, OR52L1, OR52L2, OR52N1, OR52N1C, OR52N2, OR52N2G, OR52N2H, OR52N4, OR52N4H, OR52N4I, OR52N5, OR52N5B, OR52R1E, OR52S20, OR52S23, OR52S24, OR52S24B, OR52S27, OR52S6, OR52U1, OR52U1D,
OR52W1, OR52Z1, OR52Z12, OR52Z17, OR52Z19, OR56A1, OR56A3, OR56A3G, OR56A3H, OR56A4E, OR56A9, OR56B2C, OR56B2E, OR56B42, OR56B42B, OR5A1, OR5AC26, OR5AC31, OR5AE3, OR5AE4, OR5AK29, OR5AK30, OR5AK31, OR5AK6, OR5AK7,
OR5AL2, OR5AR1, OR5AS1, OR5AU1, OR5AZ2, OR5B12, OR5B12C, OR5B140, OR5B141, OR5B143, OR5B144, OR5B145, OR5B146, OR5B150, OR5B2, OR5B24, OR5C1, OR5D14, OR5D18, OR5D18K, OR5D65, OR5D77, OR5D79, OR5E1, OR5F2,
OR5F2B, OR5F2C, OR5G34, OR5H13, OR5H28, OR5H29, OR5H30, OR5H33, OR5H36, OR5I1, OR5K1, OR5K19, OR5K20, OR5K21, OR5K22, OR5K8, OR5L1C, OR5L20, OR5M10, OR5M10C, OR5M11, OR5M13D, OR5M3, OR5M5, OR5M9,
OR5O1, OR5P1, OR5P1C, OR5P1D, OR5P1G, OR5P3, OR5P4, OR5P6, OR5P76B, OR5P86, OR5T1, OR5T1B, OR5T2, OR5V1, OR5V1C, OR5V2, OR5W1, OR5W2, OR5W26, OR5W27, OR5W2B, OR5W2C, OR5W2D, OR5W39, OR6A2,
OR6AA1, OR6B17, OR6B18, OR6B2, OR6B3, OR6C1, OR6C17, OR6C1N, OR6C1Q, OR6C1R, OR6C1S, OR6C2, OR6C202, OR6C22, OR6C264, OR6C266, OR6C267, OR6C269, OR6C277, OR6C280, OR6C282, OR6C288, OR6C2F, OR6C3, OR6C304,
OR6C33, OR6C35, OR6C38, OR6C4, OR6C4C, OR6C5, OR6C5H, OR6C63, OR6C69G, OR6C74, OR6C74C, OR6C74D, OR6C75, OR6C76, OR6C7F, OR6C7G, OR6C8, OR6D16, OR6E1, OR6E1C, OR6E1D, OR6F1, OR6K2, OR6K4, OR6K5,
OR6K6, OR6M2, OR6M2C, OR6M7, OR6N1, OR6N2, OR6P1, OR6Q1, OR6S1, OR6V1, OR6Y1, OR6Z3, OR6Z9, OR7A10, OR7A100, OR7A105, OR7A107, OR7A114, OR7A117, OR7A118, OR7A121, OR7A65, OR7A79, OR7A80, OR7A82,
OR7A83, OR7A87, OR7A89, OR7A92, OR7A97, OR7A99, OR7C71, OR7D2, OR7E182, OR7E199, OR7E200, OR7E201, OR7E203, OR7G45, OR7G47, OR7G48, OR7G49, OR7H3, OR8A1, OR8A1C, OR8A1D, OR8A1E, OR8A1F, OR8A1G, OR8AR1,
OR8B1, OR8B12, OR8B1AE, OR8B1AH, OR8B1AI, OR8B1AJ, OR8B1AK, OR8B1AN, OR8B1AU, OR8B1Q, OR8B1R, OR8B1S, OR8B1T, OR8B1U, OR8B3, OR8B4, OR8B60, OR8B69, OR8B72, OR8B8, OR8B9, OR8B9C, OR8C26, OR8C26B, OR8C7,
OR8D2, OR8D4, OR8D6, OR8G3, OR8G3B, OR8G3C, OR8G3D, OR8G3E, OR8G3F, OR8G3M, OR8G47, OR8G5, OR8G5B, OR8H13, OR8H14, OR8H15, OR8I2, OR8J15, OR8J16, OR8J17, OR8J19, OR8J2E, OR8J3, OR8J3F, OR8K1,
OR8K1B, OR8K3B, OR8K5, OR8K56, OR8K60, OR8K61, OR8K63, OR8K64, OR8S10, OR8S15, OR8S2, OR8S25, OR8S26, OR8U3, OR8U9, OR9A15, OR9A16, OR9A17, OR9A18, OR9A2, OR9A4, OR9A7, OR9E2, OR9G1, OR9G3,
OR9G4, OR9G4D, OR9I17, OR9I2, OR9K1, OR9K15, OR9K1B, OR9K2, OR9K2F, OR9K2H, OR9K2I, OR9K2J, OR9M1, OR9M1D, OR9M6, OR9Q6, OR9R3, OR9S15, OR9S23B, OR9S3, OR9S30, OR9S33, OR9S36, OR9S36B, OR9S37,
OR9S39, OR9S40, OR9S41, OR9S42, OR9S43, OR9S43B, OSGIN1, OXGR1, OXSR1, P2RX4, P2RY10, P2RY11, P2RY12, P2RY13, P2RY2, P2RY4, P2RY6, PCNT, PDCD1LG2, PDE10A, PDE11A, PDE1A, PDE1B, PDE1C, PDE3A,
PDE3B, PDE4A, PDE4B, PDE4C, PDE4D, PDE5A, PDE6A, PDE6B, PDE6C, PDE7A, PDE7B, PDE8A, PDE8B, PDE9A, PDGFB, PDGFD, PDGFRB, PENK, PGLYRP1, PIDD1, PIK3AP1, PIK3R1, PIK3R2, PIR, PITPNC1,
PKN1, PKN2, PKN3, PLAU, PLCB1, PLCB2, PLCB4, PLCD1, PLCD3, PLCD4, PLCE1, PLCG1, PLCG2, PLCH1, PLCH2, PLCL1, PLCL2, PLCXD3, PLCZ1, PLPP1, PMCH, PPARA, PPARD, PPP1R12A, PPP1R12B,
PPP1R12C, PPP1R1A, PPP1R1B, PPP1R1C, PPP2R5A, PPP2R5B, PPP2R5C, PPP2R5D, PPP2R5E, PREX2, PRKCD, PRKCE, PRKCQ, PRLH, PROKR1, PRP-VII, PRP2, PRP3, PRP6, PRP8, PRP9, PSPN, PTAFR, PTCH1, PTGDR2,
PTGER1, PTGER2, PTGER4, PTGFR, PTGIR, QRFPR, RABEP1, RABEP2, RACGAP1, RADIL, RAF1, RALA, RALB, RALBP1, RALGDS, RANGAP1, RAP1A, RAP1B, RAP2A, RAP2B, RAP2C, RAPGEF2, RAPGEF6, RAPH1, RASIP1,
RASSF1, RASSF10, RASSF3, RASSF7, RASSF8, REG3A, RETN, RGL1, RGL2, RGMB, RGR, RGS1, RGS12, RGS14, RHEB, RHEBL1, RHPN1, RHPN2, RIN1, RIN2, RIN3, RIPK1, RIT1, RLN3, ROCK1,
ROCK2, ROR2, RPS6KB1, RRAS, RRAS2, RRH, RSU1, RTKN, RTKN2, RXFP1, RXFP2, RXFP3, S1PR2, S1PR3, S1PR4, S1PR5, SAG, SARM1, SAV1, SCGB1A1, SCT, SECTM1, SECTM1A, SH2B1, SH2B2,
SH2B3, SH3BP1, SH3BP2, SHB, SIGIRR, SIT1, SLIT2, SNX17, SNX27, SOX8, SPARCL1, SPX, SRGAP1, SRGAP2, SRGAP3, SST, SSTR1, SSTR2, SSTR3, STARD13, STARD8, STAT1, STAT2, STAT3, STAT5A,
STAT5B, STAT6, STC1, STC2, STK3, STK4, STUB1, SUCNR1, SUFU, SYDE1, SYDE2, TAAR1, TAAR2, TAAR3, TAAR5, TAAR6, TAAR8, TAAR9, TACR1, TACR3, TAGAP, TAS2R7, TBXA2R, TCAM1, TENM1,
TENM2, TENM3, TENM4, TGFB3, TGFBRAP1, THOC1, TIAM2, TICAM1, TICAM2, TIFA, TIFAB, TIMP1, TIRAP, TLR10, TLR2, TLR3, TLR4, TLR5, TLR6, TLR7, TLR8, TLR9, TMDD1, TMEM102, TNFRSF11B,
TNFRSF1A, TNFRSF21, TNFRSF25, TNFRSF8, TNFSF10, TNFSF12, TNFSF13, TNFSF13B, TNFSF18, TNFSF4, TNFSF8, TNFSF9, TNK2, TOM1L1, TOM1L2, TRADD, TRAF1, TRAF2, TRAF3, TRAF5, TRAF6, TRIP10, TSHR, TSLP, UCN,
ULBP13, ULBP17, ULBP21, ULK1, UNC5A, UNC5B, UNC5C, UNC5CL, UNC5D, UTS2R, VAV2, VEGFC, VGF, WNK1, WNK4, XCL1, XCL2, XCR1, ZP3

Genes annotated directly: involved in, IBA (153):
A0A3Q1MI36, ADGRL1, ADGRL2, ADGRL3, AKAP12, ANGPT4, ANXA1, BEX3, BEX5, CAMK1D, CAMK1G, CASKIN1, CASKIN2, CD300A, CD300LG, CDC42, CDK2, CDK4, CDK6, CEACAM1, CLEC1A, CNTNAP1, CNTNAP4, COMMD4, COMMD6,
CSNK1A1, CSNK1B, CSNK1D, CSNK1G1, CSNK1G3, CSPG4, DUSP1, DUSP10, DUSP15, DUSP16, DUSP2, DUSP4, DUSP5, DUSP6, DUSP8, DUSP9, EGFLAM, FAM3C, FCMR, G3MX00, GIPC3, GLDN, GRAP, GRAP2, IGSF1,
ILKAP, IMPA1, KLRJ1, KREMEN2, LAMA4, LMBR1, LMBR1L, LOC100138998, LOC101905992, LOC522128, LOC522334, LOC613515, LOC767968, LY9, MAGI3, MAP3K10, MAP3K13, MAP3K19, MAP3K21, MAP3K9, MOB3A, MOB3B, MOB3C, MVP, MYLK2,
MYOC, NDRG1, NDRG2, NDRG3, NPR3, NRXN1, OLFM4, OLFML1, OLFML2A, OLFML2B, OLFML3, OSTF1, PHKG2, PIGR, PILRA, PLPP2, PLPP3, PLPPR1, PLPPR2, PLPPR4, PLPPR5, PP2D1, PPM1E, PPM1G, PPM1L,
PRKAB1, PRKG1, PTPN5, PTPN7, PTPN9, PTPRD, PTPRF, PTPRG, PTPRJ, PTPRS, PTPRU, PTPRZ1, RAC2, RASD1, RHOB, RHOBTB1, RHOBTB2, RHOC, RHOD, RHOF, RHOH, RHOU, RHOV, RIPK2, RND1,
RND2, SACK1B, SACK1C, SACK1D, SACK1E, SACK1F, SACK1H, SAMD15, SFN, SLAMF6, SLAMF7, SLAMF8, SLAMF9, STAM2, STK11, TAMALIN, TCP11L2, TM2D2, TREML1, TRIP6, TTBK1, VRK1, VRK3, YWHAB, YWHAE,
YWHAG, YWHAH, YWHAQ

Genes annotated directly: involved in, IBA; IEA (85):
OR8S24, OR7A103, OR7A110, OR7A85, OR1L8C, OR7E188, OR1J32, OR1AF1, OR7A115, OR1A1, OR2AT2C, POMC, OR7C2, OR7C19, OR3A4, OR1P1, OR1J4B, OR7A153, OR1L8D, OR1I3, OR1L21, OR1N1, A0A3Q1LU72, OR7A91, OR8S8,
OR7G44, OR1J31, OR1O9, OR1L8, A0A3Q1N7Q7, OR1L20, OR7G46, OR1J26, OR7G8, OR3A10, OR1I1, OR1E1F, OR7G7, OR1D3, OR1L1, OR7A119, OR1I4, OR1G4, OR1J4, OR5BJ2, OR7A10B, OR7A96, TAB1, OR1AE1, OR1AB2,
OR7G51, E1BEP1, OR1J4D, OR1Q1, OR1J4C, OR1AK3, OR1L19, LOC521350, GAB2, OR1J4F, OR7A129, GAB1, OR1L8H, OR1D3B, OR1E1H, OR8S1, OR1A1D, OR1N2, OR7G50, OR1J4E, OR1F1E, OR1AF3, LRRK1, OR7A88, OR1F1,
OR1E2B, OR1L22, OR1L8E, OR7A78, OR1A1C, OR1J33, OR1B1, OR8S27, OR1M1, OR1AH6

Genes annotated directly: involved in, IEA; IBA (11):
- CCN2 (cellular communication network factor 2)
- CCN4 (cellular communication network factor 4)
- CCN5 (cellular communication network factor 5)
- CCN6 (cellular communication network factor 6)
- GKAP1 (G kinase anchoring protein 1)
- OR3A2B (olfactory receptor family 3 subfamily A member 2B)
- OR7A90 (olfactory receptor family 7 subfamily A member 90)
- RASSF2 (Ras association domain family member 2)
- RASSF4 (Ras association domain family member 4)
- RASSF5 (Ras association domain family member 5)
- RASSF6 (Ras association domain family member 6)

Genes annotated directly: involved in, ISS (4):
- CHRNA7 (cholinergic receptor, nicotinic, alpha 7)
- FGF2 (fibroblast growth factor 2)
- GATA3 (GATA binding protein 3)
- TGFB2 (transforming growth factor beta 2)

GO term: signal transduction
The cellular process in which a signal is conveyed to trigger a change in the activity or state of a cell. Signal transduction begins with reception of a signal (e.g. a ligand binding to a receptor or receptor activation by a stimulus such as light), or for signal transduction in the absence of ligand, signal-withdrawal or the activity of a constitutively active receptor. Signal transduction ends with regulation of a downstream cellular process, e.g. regulation of transcription or regulation of a metabolic process. Signal transduction covers signaling from receptors located on the surface of the cell and signaling via molecules located within the cell. For signaling between cells, signal transduction is restricted to events at and within the receiving cell.
Identifier: GO:0007165
Parent terms: is a cellular process; is a regulation of cellular process; part of cell communication; part of signaling; part of cellular response to stimulus
Child terms with annotated genes: immune response-regulating signaling pathway (177); cell surface receptor signaling pathway (1177); G protein-coupled receptor signaling pathway (1565); serotonin receptor signaling pathway (9); phototransduction (18); hormone-mediated signaling pathway (74); carbohydrate mediated signaling (3); signal transduction involved in regulation of gene expression (3); neuronal signal transduction (2); intracellular signal transduction (978); signal transduction in absence of ligand (9); bile acid signaling pathway (2); lipoprotein particle mediated signaling (1); sphingolipid mediated signaling pathway (11); apoptotic signaling pathway (136); necroptotic signaling pathway (7); postsynaptic signal transduction (35); granzyme-mediated programmed cell death signaling pathway (11); ligand-gated ion channel signaling pathway (21)
